Organism: Homo sapiens
Source: Harmonizome dataset GDSC Cell Line Gene Expression Profiles
Set type: cell line
Association: gene-cell line associations by differential expression of gene across cell lines
Measurement: gene expression by microarray

High expression (163):
PSMD1, POLB, SDCBP, FLOT1, MXI1, CDC16, PHGDH, PCMT1, PRMT2, RCAN1, HMG20B, PMP2, ADSL, AP1S2, TRAF3IP2, TDRD3, TAC1, SORT1, IL24, CIT, TRIM2, MYO5A, VAT1, NHEJ1, TULP4,
CC2D1A, OCA2, ANKRD28, GET3, CHAC1, YWHAZ, MTIF2, RPS6KA2, CD63, LZTS1, TFB1M, XYLB, SLC67A1, HTR2B, TRIM33, GPM6B, CBR3, MOSPD2, ETV5, RNMT, MMP17, LONP2, RENBP, FABP7, CSTB,
TYRP1, DUSP10, SGK1, MAD1L1, GSTO1, ANKS1A, DAAM2, LYST, TRAK2, SLC5A4, RHOQ, INPP4B, EPRS1, CSDE1, CLCA3P, ATP1A1, STX7, WFDC1, HEY1, AFG3L2, SLC16A6, APOLD1, DCT, SDC3, GARS1,
PGPEP1, QDPR, SLC1A4, GNAI3, INPP5F, SGCD, GDI2, GP5, TBC1D16, GJB1, CITED1, PSRC1, HELZ, RASIP1, UBA52, SEC14L4, RXFP3, DYNLT3, FBXO7, ATP10A, OR11A1, TNFRSF14, CELA2A, TGFBRAP1, SOX10,
ST3GAL6, PLXNC1, DCLRE1C, ST3GAL4, RAB3GAP2, TSPAN14, ENTPD2, MITF, ACSL3, CDKN1C, SNX9, GTF2H3, CAPN3, SLC67A1-AS, CDH19, SNX10, TIMP3, CAP1, PBRM1, HSF4, FIG4, AP3M2, GPR137B, PWP1, PYGB,
STX10, PRKAB2, ZFYVE16, SCCPDH, COPE, NDUFB7, CPN1, SARS1, CASP1, XKR8, MAP3K3, TFPT, MICAL1, SLC17A6, MTDH, SLC24A2, NEK1, SASH1, APOD, PKNOX2, RNF125, RGS12, KRT3, BNC2, P2RX7,
TAX1BP1, DNASE2, DSTYK, STXBP1, TBR1, EMX2, CFHR5, RPL23AP7, WDR3, RAD23A, MMP20, SERPINE2, SLC20A1

Low expression (126):
BCAT2 WDR76 GSDMB HERC1 CELF1 DCP2 EPHB2 BCL2L11 PLXNA2 TDG SLC17A4 KLF10 TUBD1 CSPG5 TFEB PPP1R12B TNFRSF25 GEMIN4 RCE1 ZNF273 SOX15 VPS37A MED4 NAA16 TDP1
TCERG1 NUP37 TENT4A SF3B4 VPS50 MARCHF3 CAPN15 CHRNE MOCS3 H2AC8 ZC3H11A CHRNA10 H2BC7 KPNA5 GTF3C4 REL MIS12 CLCF1 CREBZF UBOX5 MAML1 RAD1 RANBP6 SMG6 H2BC21
MAN1A1 ELAC2 GFPT2 ZNF200 MCPH1 ARHGAP25 GLYR1 SCN10A PRKCI SPPL2B GLRA1 DDX23 CLP1 RS1 IL11RA GABBR2 PPIF BMP6 TUBGCP4 PISD ZNF197 DRG2 ANKEF1 SLC15A2 MEGF8
MXRA8 CACNG4 KLHL2 NFYB AGTR2 CDK9 CDK10 ADAM19 STX5 MED6 GIPC2 KYAT1 KRT8P12 CLEC4M CDC42SE2 BRWD1 SEC62 CNR1 NDUFAF1 RAP1GAP ZNF35 PLAAT1 SLC7A10 MFAP1 CISH
CNOT6 KIAA0753 MRPL33 MYBPC3 SFXN1 SENP3 HERC3 EML1 SNRPA1 ALG12 WNT6 TNFSF15 ZBTB25 GRIA3 ZNF629 CYP2E1 PANK3 CHRNA6 WWC1 PSMB3 FCGRT GRB7 DDB2 MED7 CYP2W1
LRRC15

Gene set: IPC-298
